# cbfa2t2

Organism: Homo sapiens
Source: Harmonizome dataset GeneRIF Biological Term Annotations
Set type: biological term
Association: gene-biological term associations from literature-supported statements describing functions of genes
Measurement: association by literature curation

core-binding factor, runt domain, alpha subunit 2; translocated to, 2. In acute myeloid leukemia, especially in the M2 subtype, the t(8;21)(q22;q22) translocation is one of the most frequent karyotypic abnormalities. The translocation produces a chimeric gene made up of the 5'-region of the RUNX1 (AML1) gene fused to the 3'-region of the CBFA2T1 (MTG8) gene. The chimeric protein is thought to associate with the nuclear corepressor/histone deacetylase complex to block hematopoietic differentiation. The protein encoded by this gene binds to the AML1-MTG8 complex and may be important in promoting leukemogenesis. Several transcript variants are thought to exist for this gene, but the full-length natures of only three have been described. [provided by RefSeq, Jul 2008] (NCBI Entrez Gene Database, 9139)

Genes (4):
CBFA2T2, NOL4L, RUNX1, CBFA2T3
